Organism: Drosophila melanogaster
Source: Gene Ontology annotations
Aspect: biological process
Evidence codes: IMP mutant phenotype; TAS traceable author statement

Genes annotated directly (7):
- egl (egalitarian): involved in, TAS PMID:9642168
- Lis-1 (Lissencephaly-1): involved in, IMP PMID:10993674
- Dhc64C (Dynein heavy chain 64C): involved in, TAS PMID:12517704
- jvl (javelin-like): involved in, IMP PMID:21989913
- gammaTub37C (gamma-Tubulin at 37C): involved in, IMP PMID:21852952
- BicD (Bicaudal D): involved in, TAS PMID:9642168
- flw (flapwing): involved in, IMP PMID:21490061

GO term: oocyte nucleus migration involved in oocyte dorsal/ventral axis specification
The directed movement of the oocyte nucleus within the cell as part of the establishment and maintenance of the dorsal/ventral axis of the oocyte. An example of this is found in Drosophila melanogaster.
Identifier: GO:0007312
Synonyms: oocyte axis determination, oocyte nuclear migration; oocyte axis determination, oocyte nucleus migration; oocyte nuclear migration during oocyte axis determination; oocyte nucleus migration during oocyte axis determination
Parent terms: is a nuclear migration; is a oocyte nucleus localization involved in oocyte dorsal/ventral axis specification
